Transcription factor: BHLHE22 (basic helix-loop-helix family member e22)
Species: Homo sapiens
Database: ChEA3 tissue library, circulatory
Content: genes co-expressed with the factor in samples of this tissue

Co-expressed genes (300):
TRAV23DV6, MTCO1P4, RPEP5, TBXT, KRT18P46, AC131056.6, OR7A1P, PTTG2, MTCO2P4, SNRPGP20, TRBV6-2, RP11-12K11.1, KRTAP4-2, ADAM30, CMA1, RP11-5P18.1, MTND6P18, GRP, AC104306.4, RP11-278L15.3, RP11-96F8.1, MFSD6L, RP11-64C12.7, CH17-219N22.1, TRGV1,
PAGE5, RPL21P32, CYCSP48, TMEM95, AC008834.2, RP11-200A13.1, RP11-568J23.7, RP11-163O19.10, PRSS2, CAMP, RP11-471L13.3, RHOQP3, RP3-468K18.7, WDR95P, RP11-866E20.1, KLRF1, CTD-2060F24.1, CRYGA, FCAMR, MTND6P32, TRBV3-2, SIGLEC12, CLIC4P1, RP11-505O17.1, RP11-297K7.1,
MRPS21P2, OR51E1, GFRA4, MTND6P15, SPTLC1P2, TRGJ1, TRGJ2, RARRES2P5, RP1-169I5.4, RP11-481K16.2, RPS27P5, SRIP1, CYCSP17, RNASE2, RP11-802O23.4, DAO, RP11-1217F2.17, MTND6P9, EGFL6, LILRA4, TEX12, UBASH3A, RP11-252I14.1, RARRES2P3, SPINK1,
SPACA5, IL4, HSPD1P6, APOC4-APOC2, MRPS10P1, RP11-3J10.7, HEATR9, IL19, GABRR1, CCL17, SIT1, TSLP, RP3-468K18.5, FABP5P12, RP11-1084A12.1, RP11-665E10.1, CTD-2218K11.3, AC018693.5, RP11-49G2.4, TRBV9, TMIGD2, MEIKIN, ZNF90P2, RP11-404F10.6, DNASE2B,
CES1P2, TRAJ49, AC072061.2, MT1P3, LRRC63, AC079199.2, RPS15AP38, VN2R17P, ECRG4, CYP7A1, SLC28A3, CSF2, RP5-892F13.2, RP11-237P21.1, MMP7, SERPINE3, RP11-240G22.1, MUSTN1, SLC22A1, RP11-822E23.5, DNAI2, RP11-65B23.3, MRPS36P3, KARS1P2, NDUFB4P4,
NF1P10, RP11-578C11.2, TRAJ47, BTF3P6, CD40LG, PTH, RP11-419L20.2, AKR1D1, SNRPCP14, RP11-417D4.1, CCL26, CTD-2014N11.1, SSX4, SSX4B, CASKP1, RPL23AP25, RP11-134E15.2, KIF4CP, MTND2P21, UMODL1, RP11-58A11.2, PTPN20CP, RP11-560A7.1, RP11-569D9.5, RP11-383F6.1,
RP11-268I9.1, NTAN1P2, RP11-16E23.4, LAD1, NANOGNBP3, SEMA5B, AC003006.7, H4C12, CST6, GNLY, RP11-89K11.1, RLN1, FAM27E2, LA16C-17H1.3, NMB, SLN, NINJ2, TRGV6, CTA-292E10.7, RP11-452D12.1, ADCYAP1, PPP1R2P1, CD1D, RP11-333E13.2, CCDC175,
HES5, RAP1BP2, RPL21P38, AC008074.1, SNRPGP14, GRHL1, CDH16, SEPTIN7P9, RP11-626A5.2, MTND6P7, RP11-416L21.2, RPS6P25, RP11-817O13.1, MTCYBP4, ASS1P1, BPI, CCL18, TMEM255A, XKRYP6, TMIGD3, EXTL2P1, RP11-284B18.3, RP3-369A17.6, RP11-807C20.2, TIMCCP1,
RP11-471J7.1, RP11-272G22.3, ZNF736P6Y, MPIG6B, ANKRD49, RSL24D1P9, CCL3L1, RP11-88E18.1, PGA3, RASGEF1A, PLA2G7, TRIM49, RP11-758G22.1, USP32P3, DPYS, RP11-52B19.1, KMO, PPFIA2, GGTA1P, RP11-124D2.1, PRSS16, MTND5P2, FABP5P6, MOGAT1, HSPE1P1,
CRHBP, XCL2, SLC4A10, RP1-313L4.4, AC136352.3, ETV3L, HSPA1L, DCSTAMP, HLA-DRB7, TRIM36, HCAR3, RP11-340I6.5, FTLP8, TXNP3, UGT2B29P, MFSD2A, LY86, KRT17, RP11-266L9.1, AC011515.2, MRPS36P1, HIGD1AP1, SERPINB13, PPP1R2P5, SDS,
SIGLEC18P, MRPS18C, AF146191.1, RP3-477M7.6, CCL3L3, LAMTOR5P1, ENPP7P4, TYROBP, ASTE1, CBLN1, GEM, OSM, RP3-378P9.2, TXNP1, C19orf84, ZNF852, CLTRN, OVOL1, CXCL3, ZCCHC12, FTLP2, MREG, CDC50B, NCF4, RP5-1033K19.2,
CD72, TRAT1, TRAC, RPS14P8, RP11-10L12.1, ZNF177, CD300LF, MT1G, ZNF846, NUP62CL, EAF2, RP11-300I6.5, KLRB1, CCDC152, FTL, PAGE2, TERF1P5, ST14, NRBF2P3, PABPC1P8, TIMM8BP2, NCOR1P2, HIGD1B, CXCL2, FOLR2
